Organism: Sus scrofa
Source: Gene Ontology annotations
Aspect: biological process
Evidence codes: IEA electronic annotation

Genes annotated directly (3):
- CHRD (chordin): involved in, IEA
- WNT7A (Wnt family member 7A): involved in, IEA
- WNT1 (Wnt family member 1): involved in, IEA

Further genes annotated to more specific terms (14):
TIFAB, WNT5A, NEUROG1, TDRD5, TDRD7, MESP1, TDRD6, TDRKH, PLD6, WT1, MESP2, TDRD1, SMAD6, SMAD2

GO term: embryonic axis specification
The establishment, maintenance and elaboration of a pattern along a line or a point in an embryo.
Identifier: GO:0000578
Parent terms: is a axis specification; is a embryonic pattern specification
Child terms with annotated genes: zygotic specification of dorsal/ventral axis (2); anterior/posterior axis specification, embryo (10); somite rostral/caudal axis specification (2)
